Organism: Bos taurus
Source: Gene Ontology annotations
Aspect: molecular function
Evidence codes: IEA electronic annotation

Genes annotated directly (2):
- MSH2 (mutS homolog 2): contributes to, IEA
- MSH3 (mutS homolog 3): contributes to, IEA

GO term: dinucleotide repeat insertion binding
Binding to a double-stranded DNA region containing a dinucleotide repeat insertion or a deletion resulting in unpaired dinucleotide repeats.
Identifier: GO:0032181
Parent terms: is a dinucleotide insertion or deletion binding
